# diagonal muscle

Organism: Caenorhabditis elegans
Source: Alliance of Genome Resources curated wild-type expression

specialized muscle in the male.

Genes expressed here (31):
- ace-1 (Acetylcholinesterase 1): (Nematoda Life Stage, in situ reporter) PMID:10438595
- cdc-25.2 (M-phase inducer phosphatase;M-phase inducer phosphatase cdc-25.2): (Nematoda Life Stage, in situ reporter) PMID:27923661
- ceh-13 (Homeobox protein ceh-13): (Nematoda Life Stage, in situ reporter) PMID:18981268
- cln-3.1 (Battenin): (Nematoda Life Stage, in situ reporter) PMID:16435200
- cwn-1 (Protein Wnt-1): (Nematoda Life Stage, in situ reporter) PMID:19154732
- egl-5 (Homeobox protein egl-5): (Nematoda Life Stage, immunohistochemistry) PMID:10049576
- egl-8 (1-phosphatidylinositol 4,5-bisphosphate phosphodiesterase;1-phosphatidylinositol 4,5-bisphosphate phosphodiesterase beta egl-8;Phosphoinositide phospholipase C): (Nematoda Life Stage, in situ reporter) PMID:15958491
- etr-1 (RRM domain-containing protein): (Nematoda Life Stage, in situ reporter) PMID:10556089
- F25H8.16 (ncRNA): (Nematoda Life Stage, in situ reporter) PMID:29481869
- goa-1 (Guanine nucleotide-binding protein G(o) subunit alpha): (Nematoda Life Stage, in situ reporter) PMID:7886455
- gsa-1 (Guanine nucleotide-binding protein G(s) subunit alpha): (Nematoda Life Stage, in situ reporter) PMID:9272860
- itr-1 (Inositol 1,4,5-trisphosphate receptor itr-1): (Nematoda Life Stage, in situ reporter) PMID:15958491
- lev-11 (Levamisole resistant protein 11;Tropomyosin;Tropomyosin isoforms a/b/d/f;Tropomyosin isoforms c/e): (Nematoda Life Stage, in situ reporter) PMID:7666414
- lin-39 (Homeobox protein lin-39): (Nematoda Life Stage, in situ reporter) PMID:18981268
- ncs-4 (EF-hand domain-containing protein): (Nematoda Life Stage, in situ reporter) PMID:25653349
- nlg-1 (Carboxylesterase type B domain-containing protein;Neuroligin-1): (Nematoda Life Stage, in situ reporter) PMID:29323291
- plx-1 (Sema domain-containing protein): (Nematoda Life Stage, in situ reporter) PMID:15073148
- rcan-1 (Calcipressin-like protein): (Nematoda Life Stage, in situ reporter) PMID:12684004
- ser-2 (G-protein coupled receptors family 1 profile domain-containing protein;Tyramine receptor Ser-2): (Nematoda Life Stage, in situ reporter) PMID:14568548
- shl-1 (BTB domain-containing protein): (Nematoda Life Stage, in situ reporter) PMID:16899454
- smp-1 (Sema domain-containing protein;Semaphorin-1A): (Nematoda Life Stage, in situ reporter) PMID:11959817
- sorb-1 (SH3 domain-containing protein;Sorbin and SH3 domain-containing protein 1 homolog): (Nematoda Life Stage, in situ reporter) PMID:28978740
- swm-1 (Serine protease inhibitor swm-1): (Nematoda Life Stage, expression assay) PMID:30470702; (L3 larva Ce, in situ reporter) PMID:30470702; 2 more
- ten-1 (EGF-like domain-containing protein;Teneurin-1;Tox-GHH domain-containing protein): (Nematoda Life Stage, in situ reporter) PMID:15936327
- tni-3 (Troponin I 3): (Nematoda Life Stage, RNA in situ) PMID:14747334
- unc-27 (Troponin I 2): (Nematoda Life Stage, in situ reporter) PMID:16624900
- unc-38 (Acetylcholine receptor subunit alpha-type unc-38): (Nematoda Life Stage, in situ reporter) PMID:21423722
- unc-45 (UNC-45/Cro1/She4 central domain-containing protein): (Nematoda Life Stage, in situ reporter) PMID:10648570; (Nematoda Life Stage, in situ reporter) PMID:10098931
- unc-53 (Adapter protein unc-53;Calponin-homology (CH) domain-containing protein): (Nematoda Life Stage, in situ reporter) PMID:12091307
- unc-63 (Acetylcholine receptor subunit alpha-type unc-63): (Nematoda Life Stage, in situ reporter) PMID:21423722
- unc-68 (Ryanodine receptor): (Nematoda Life Stage, in situ reporter) PMID:9730981

Further genes annotated to more specific terms (1):
- dig-1 (Mesocentin)

Identifier: WBbt:0005815
Parent terms: is a male-specific anatomical entity; is a non-striated muscle; is a muscle of the reproductive system; is a body muscle cell
Child terms with annotated genes: diagonal muscle right (1); diagonal muscle left (1)
